GO0004970 ionotropic glutamate receptor activity
Rattus norvegicus, miEAA, miRWalk GO mature

microRNAs (2):
- rno-miR-181a-5p
- rno-miR-132-3p
